Organism: Mus musculus
Source: miEAA, TransmiR Transcription factors precursor

microRNAs (5):
- mmu-mir-302a
- mmu-mir-302b
- mmu-mir-302c
- mmu-mir-302d
- mmu-mir-367

microRNA set: Jmjd1c
